Compound: CP 93129
Species: Homo sapiens
Database: Probes & Drugs

Targets (14):
- ALDH1A1 (aldehyde dehydrogenase 1 family member A1): biochemical pActivity 4.55
- CYP2C19 (cytochrome P450 family 2 subfamily C member 19): biochemical pActivity 6.9
- CYP2C9 (cytochrome P450 family 2 subfamily C member 9): biochemical pActivity 5.1
- CYP2D6 (cytochrome P450 family 2 subfamily D member 6 (gene/pseudogene)): biochemical pActivity 5.6
- FBXO3 (F-box protein 3): biochemical pActivity 4.6
- HPGD (15-hydroxyprostaglandin dehydrogenase): biochemical pActivity 4.45
- HSD17B10 (hydroxysteroid 17-beta dehydrogenase 10): biochemical pActivity 4.5
- HTR1A (5-hydroxytryptamine receptor 1A): agonist; biochemical pActivity 6.1
- HTR1B (5-hydroxytryptamine receptor 1B): biochemical pActivity 7.54
- HTR1D (5-hydroxytryptamine receptor 1D): biochemical pActivity 5.66
- HTR2C (5-hydroxytryptamine receptor 2C): biochemical pActivity 5.19
- KDM4E (lysine demethylase 4E): biochemical pActivity 4.5
- KMT2A (lysine methyltransferase 2A): biochemical pActivity 4.4
- MEN1 (menin 1): biochemical pActivity 4.4
